Organism: Pseudomonas aeruginosa PAO1
Source: Gene Ontology annotations
Aspect: molecular function
Evidence codes: IBA biological aspect of ancestor; IEA electronic annotation

Genes annotated directly (1):
- galE: enables, IEA; IBA

GO term: UDP-glucose 4-epimerase activity
Catalysis of the reaction: UDP-glucose = UDP-galactose.
Identifier: GO:0003978
Parent terms: is a racemase and epimerase activity, acting on carbohydrates and derivatives
